rno-miR-30a
Rattus norvegicus, miRecords validated targets

Validated targets (4):
- Stx1a (syntaxin 1A): PMID 18258830
- Tp53 (tumor protein p53): PMID 20062521
- Neurod1 (neuronal differentiation 1): PMID 18258830
- Acvr1 (activin A receptor type 1): PMID 18258830
